# HIV Encephalitis

Organism: Homo sapiens
Source: Rat Genome Database disease ontology annotations
Evidence codes: HEP high-throughput expression pattern; IEP expression pattern; ISO sequence orthology

Genes annotated directly (6):
- APP (amyloid beta precursor protein): IEP PMID:29632166
- BACE1 (beta-secretase 1): IEP PMID:29632166
- CD68 (CD68 molecule): IEP PMID:15488024
- CDK5 (cyclin dependent kinase 5): ISO PMID:28107387
- MFN1 (mitofusin 1): IEP PMID:26611103
- OLIG2 (oligodendrocyte transcription factor 2): HEP PMID:15579294

Identifier: DOID:9009105
Synonyms: HIVE; HIV-encephalitis
Parent terms: is a human immunodeficiency virus infectious disease; is a viral encephalitis
